Meesmann corneal dystrophy 2
Danio rerio, Alliance of Genome Resources disease annotations

A Messmann corneal dystrophy that is characterized by fragility of the anterior corneal epithelium and the presence of intraepithelial microcysts and that has material basis in heterozygous mutation in the KRT3 gene on chromosome 12q13.

Identifier: DOID:0080671
Synonyms: MECD2
Parent terms: is a autosomal dominant disease; is a Meesmann corneal dystrophy
Evidence codes: IEA electronic annotation

Associated genes (3):
- zgc:158846 (zgc:158846): implicated via orthology, IEA based on KRT3 (Hsa)
- krt8 (keratin 8): implicated via orthology, IEA based on KRT3 (Hsa)
- krt5 (keratin 5): implicated via orthology, IEA based on KRT3 (Hsa)
